ZNF713
Homo sapiens, miEAA, NPInter mature

microRNAs (15):
hsa-miR-29a-3p, hsa-miR-374a-3p, hsa-miR-525-3p, hsa-miR-4328, hsa-miR-520a-3p, hsa-miR-2115-3p, hsa-miR-3116, hsa-miR-548t-5p, hsa-miR-561-3p, hsa-miR-4330, hsa-miR-361-3p, hsa-miR-548n, hsa-miR-3074-3p, hsa-miR-4264, hsa-miR-1261
